CHEMBL401541
Homo sapiens, DSigDB

Evidence: Therapeutic Target Database

Inhibitor (5):
- HTR2C (5-hydroxytryptamine receptor 2C)
- HTR1D (5-hydroxytryptamine receptor 1D)
- HTR7 (5-hydroxytryptamine receptor 7)
- HTR5A (5-hydroxytryptamine receptor 5A)
- HTR3A (5-hydroxytryptamine receptor 3A)
